EIF2AK2
Homo sapiens, Harmonizome dataset KEA Substrates of Kinases

eukaryotic translation initiation factor 2-alpha kinase 2. The protein encoded by this gene is a serine/threonine protein kinase that is activated by autophosphorylation after binding to dsRNA. The activated form of the encoded protein can phosphorylate translation initiation factor EIF2S1, which in turn inhibits protein synthesis. This protein is also activated by manganese ions and heparin. Three transcript variants encoding two different isoforms have been found for this gene. [provided by RefSeq, Oct 2011] (NCBI Entrez Gene Database, 5610)

Link: http://www.ncbi.nlm.nih.gov/gene/5610
Set type: kinase
Association: substrate-kinase associations from low-throughput or high-throughput phosphoproteomics data
Measurement: association by data aggregation

Genes (14):
ADRB2, CDK1, EIF2A, EIF2AK2, EIF2S1, ELF2, ILF3, IRS1, JAK1, MAPT, NFKBIA, PPP2R5A, TP53, TYK2
